# lncRNA catabolic process

Organism: Homo sapiens
Source: Gene Ontology annotations
Aspect: biological process
Evidence codes: IDA direct assay; IEA electronic annotation

The chemical reactions and pathways resulting in the breakdown of lncRNAs, non-coding RNAs over 200 nucleotides in length.

Genes annotated directly (2):
- ZC3H4 (zinc finger CCCH-type containing 4): involved in, IDA PMID:33913806; IEA
- WDR82 (WD repeat domain 82): involved in, IDA PMID:33913806; IEA

Identifier: GO:0110064
Synonyms: lncRNA breakdown; lncRNA catabolism; lncRNA degradation
Parent terms: is a RNA catabolic process
